Organism: Homo sapiens
Source: GenCC gene-disease validity submissions

Genes (1):
- BRIP1 (BRCA1 interacting DNA helicase 1): strong (autosomal recessive, Ambry Genetics); definitive (autosomal recessive, ClinGen) PMID:16116421 PMID:16116423; strong (autosomal recessive, Labcorp Genetics (formerly Invitae)) PMID:16116423 PMID:21345144; definitive (autosomal recessive, G2P) PMID:16116424; 1 more

Disease: Fanconi anemia complementation group J
Identifier: MONDO:0012187
